Organism: Mus musculus
Source: CellMarker 2.0
Tissue: Adipose tissue
Condition: normal

Marker genes (5):
- CD301: experiment (PMID 32516575)
- Mrc1 (mannose receptor, C type 1): experiment (PMID 25477711)
- Il4 (interleukin 4): experiment (PMID 25477711)
- Chil3 (chitinase-like 3): experiment (PMID 29479319)
- Clec10a (C-type lectin domain family 10, member A): experiment (PMID 25477711)

Cell type: M2 macrophage, Adipose tissue
Cell Ontology: CL:0000890
Papers: Induction of heme oxygenase-1 with hemin reduces obesity-induced adipose tissue inflammation via adipose macrophage phenotype switching. Mediators of inflammation 2014 (PMID 25477711) | High Fat Diet Attenuates the Anticontractile Activity of Aortic PVAT via a Mechanism Involving AMPK and Reduced Adiponectin Secretion. Frontiers in physiology 2018 (PMID 29479319) | Distinct iNKT Cell Populations Use IFNγ or ER Stress-Induced IL-10 to Control Adipose Tissue Homeostasis. Cell metabolism 2020 (PMID 32516575)
